Organism: Saccharomyces cerevisiae S288C
Source: Saccharomyces Genome Database phenotype annotations

Genes whose perturbation gives this phenotype (1):
- VPS53 (Vps53p): null, classical genetics, accumulation of tetradecasphinganine (dihydrosphingosine, DHS) is increased 10-fold and other long-c PMID:26357016

Phenotype: chemical compound accumulation: increased (tetradecasphinganine)
Parent terms: is a chemical compound accumulation: increased
